Organism: Caenorhabditis elegans
Source: Alliance of Genome Resources disease annotations
Evidence codes: IEA electronic annotation

Associated genes (10):
- F53F1.2 (NADP-dependent oxidoreductase domain-containing protein): marker via orthology, IEA based on AKR1C3 (Hsa)
- exc-15 (NADP-dependent oxidoreductase domain-containing protein): marker via orthology, IEA based on AKR1C3 (Hsa)
- C07D8.6 (NADP-dependent oxidoreductase domain-containing protein): marker via orthology, IEA based on AKR1C3 (Hsa)
- sta-1 (Signal transducer and activator of transcription 1): marker via orthology, IEA based on STAT5A (Hsa)
- ZC443.1 (NADP-dependent oxidoreductase domain-containing protein): marker via orthology, IEA based on AKR1C3 (Hsa)
- cye-1 (G1/S-specific cyclin-E): implicated via orthology, IEA based on CCNE2 (Hsa)
- C01G5.5 (NADP-dependent oxidoreductase domain-containing protein): marker via orthology, IEA based on AKR1C3 (Hsa)
- C56G3.2 (NADP-dependent oxidoreductase domain-containing protein): marker via orthology, IEA based on AKR1C3 (Hsa)
- him-10 (Kinetochore protein Nuf2 homolog): implicated via orthology, IEA based on NUF2 (Hsa)
- chd-1 (Chromodomain-helicase-DNA-binding protein 1): implicated via orthology, IEA based on CHD1 (Hsa)

Disease: castration-resistant prostate carcinoma
A prostate carcinoma that is characterized by continued growth and spread despite the surgical removal of the testes or medical intervention to block androgen production.
Identifier: DOID:0080909
Synonyms: Androgen Independent Prostatic Cancer; androgen-independent prostatic cancers; Androgen-Independent Prostatic Neoplasm; Androgen Independent Prostatic Neoplasms; Androgen Insensitive Prostatic Cancer; Androgen-Insensitive Prostatic Cancers
Parent terms: is a prostate carcinoma
